# Ea

Organism: Caenorhabditis elegans
Source: WormBase anatomy annotations

embryonic cell

Genes expressed here (34):
- inx-3 (Innexin-3): WBPaper00005835
- gsr-1 (Glutathione reductase, mitochondrial): WBPaper00049591
- F22B7.9 (uncharacterized protein): WBPaper00002318
- elt-2 (Transcription factor elt-2): WBPaper00003129
- egl-27 (Egg-laying defective protein 27;GATA-type domain-containing protein): WBPaper00040986
- tbx-8 (T-box transcription factor tbx-8): WBPaper00006477; WBPaper00024194
- F53H8.3 (Major facilitator superfamily (MFS) profile domain-containing protein): WBPaper00005281
- wee-1.1 (Membrane-associated tyrosine- and threonine-specific cdc2-inhibitory kinase wee-1.1): WBPaper00024981; WBPaper00045713
- mrg-1 (Mortality factor related protein 1): WBPaper00028985
- gid-2 (RING-Gid-type domain-containing protein): WBPaper00024981
- med-1 (GATA-type domain-containing protein): WBPaper00004636
- sdz-26 (SKN-1 Dependent Zygotic transcript): WBPaper00026704; WBPaper00024645
- nhr-2 (Nuclear hormone receptor family member nhr-2): WBPaper00002779
- plp-1 (Transcriptional activator plp-1): WBPaper00032400
- sdz-38 (C2H2-type domain-containing protein): uncertain, WBPaper00024645
- end-3 (GATA-type domain-containing protein): WBPaper00040986; WBPaper00024981; WBPaper00026622; 1 more
- sem-2 (Transcription factor sem-2): WBPaper00024981
- unc-40 (Netrin receptor unc-40): WBPaper00002571
- scc-1 (Sister chromatid cohesion protein 1): WBPaper00005937
- unc-32 (V-type proton ATPase 116 kDa subunit a 1): WBPaper00002318
- sdz-31 (SKN-1 Dependent Zygotic transcript): WBPaper00024645; WBPaper00024981
- ref-1 (Regulator of fusion ref-1): WBPaper00025235
- hlh-28 (BHLH domain-containing protein): WBPaper00024981
- mrck-1 (Serine/threonine-protein kinase mrck-1;non-specific serine/threonine protein kinase): WBPaper00049907
- tbx-9 (T-box transcription factor tbx-9): WBPaper00006477; WBPaper00024194
- hcp-3 (Histone H3-like centromeric protein hcp-3): uncertain, WBPaper00005281
- med-2 (GATA-type domain-containing protein): WBPaper00040986
- B0228.7 (S-methyl-5'-thioadenosine phosphorylase): WBPaper00002318
- end-1 (GATA-type domain-containing protein): WBPaper00040986; WBPaper00002939; WBPaper00024981
- sun-1 (Sun domain-containing protein 1): WBPaper00006526
- hlh-29 (BHLH domain-containing protein): WBPaper00024981; WBPaper00025235
- mes-3 (Polycomb protein mes-3): WBPaper00005019
- sdz-23 (EGF-like domain-containing protein): WBPaper00026704; WBPaper00024645; WBPaper00024981
- pal-1 (Homeobox protein pal-1): WBPaper00002573

Genes expressed here: WBPaper00024645 (5):
nit-1, sdz-1, sdz-33, sdz-36, sdz-4

Further genes annotated to more specific terms (1):
lin-12

Identifier: WBbt:0006733
Parent terms: is a E lineage cell; is a embryonic cell
Child terms with annotated genes: Ea nucleus (1)
